Transcription factor: BRIP1 (BRCA1 interacting DNA helicase 1) (part 1 of 2)
Species: Homo sapiens
Database: TFLink, small- and large-scale evidence

Targets (4972):
YTHDF3, TNFRSF10A, MARCHF6, ELAPOR2, TMT1B, CYB5R4, LIN54, ANO6, ZBTB48, MFF, SORCS3, FAM171B, PRMT5, H1-2, ICAM1, APPL1, IRF8, RIPK1, CAPN7, CHRM1, JAG2, CXCL3, DUSP15, ACD, TMEM65,
PMVK, FBXL13, MGME1, LOC102723971, H3C1, ZNF880, PEX39, TRAF4, EVC2, EIPR1, ZCWPW2, PROKR1, YBEY, SLC30A10, IRX5, KIF19, TLCD4-RWDD3, SIPA1L1, CIB1, POLR2G, LRIG2, MAFA, ARID4B, SAMD4B, LIN28A,
RNF214, CNGA4, ANKH, CCDC24, WFDC2, NKX2-6, ZER1, GATA6, TRAPPC6B, OR4E1, ZBTB46, PIP5KL1, KCTD15, UQCC1, HILPDA, CD248, ATP6V0D1, TIPE1, BAHCC1, MAMSTR, CCDC148, NCLN, SOX2, FASTKD5, CHLSN,
DTX1, KIAA0319L, PABIR2, GPBP1, LRP2, LRP3, FUS, GTF2H1, ZNF169, ZNF823, KRTAP2-4, B4GALT7, MYO19, TRIM67, MPDZ, BRINP1, EFCAB11, TCF20, H2BC4, IKBKG, SKA3, EBF1, TRABD2B, CDC73, MYH10,
ZNF160, NLN, YWHAG, LEMD2, ANKRD31, TSN, NEK1, TRAV17, XYLT2, C15orf40, SH2D6, DRAM1, ZNF175, CANX, SERPINE1, LRP1B, AMBP, BNIP2, ZNF10, RHBDD3, PPP1R15A, STXBP1, SLC9D1, CORO1C, AANAT,
TOP6BL, ST6GALNAC1, UBE2O, ALKBH4, DARS2, SFMBT2, CTDSP1, FSTL4, PPIC, ZNF484, PHETA1, KCND3, ZMYND10, INTS9, TMBIM6, HLA-DMA, DPYSL5, ZNF598, SALL3, RBPJL, SNX18, B3GALNT2, TUBB4B, ZC3H12C, INO80B-WBP1,
VPS26B, KIF1A, SOD1, LARP1B, CCT6A, PKN3, UBAC1, THAP8, EXOSC2, KIAA1191, USP48, OFD1, GRIN2A, TANGO2, SOCS6, NECTIN2, FBXO4, ABCA2, ZNF510, CABIN1, RTBDN, ARHGEF10, SLX4IP, SESTD1, ZNF302,
PPARA, FMC1, ATP7A, UBXN2A, FASTKD1, NADK2, LRRC20, ARHGAP28, COX11, HAGHL, CHST8, MMP17, FBXO44, ATAD2B, STAT3, RPGR, NXPE3, CDC27, HS3ST3B1, COX18, MRPS25, TMEM200C, ITGB8, ZNF687, RING1,
TMEM267, APOBEC1, SLC25A11, TMEM140, TMED4, IFRD1, ANKRD1, TMEM147, WHR1, PRIMA1, CLDN16, ADGRL3, C8orf44, LHFPL1, TMEM74B, PRDM15, FNDC3A, KCNA4, FRG1, CALCOCO1, SIK3, CAD, PAICS, VAV3, MAP2K1,
BMPR2, CASP7, LRFN4, SF3B5, NOL3, BLOC1S2, NMNAT1, TCF7, TMTC4, CYP4F11, ABT1, COQ8B, TLE2, TSC2, IFI44L, ZFAND5, SNN, AMPD3, OSBPL6, MAFB, SRD5A1, SMYD3, PLK2, THBS1, SERBP1,
BAG6, PMS1, ARIH1, KAT6B, MND1, MKKS, RRAS, CDC25C, TLR6, PAXX, TP53, CCDC85C, WASF3, MACROH2A2, UGT8, TRBC2, SMTNL2, WFDC3, BICRA, USP31, TMEM116, ALG11, NMD3, C1orf74, FAM50B,
RBFA, LAMC3, F2R, WDR6, TNC, PROK2, POLM, CHMP1A, HAGH, ACP6, CSRNP1, TEDC1, FBXL9P, ZNF524, TARBP1, ADAM12, EPB41L4A, CDC40, KCTD5, SLC33A2, WNT2, MSANTD3, NOS3, ZNF77, KAZALD1,
STX11, CHRDL2, NRAS, CLCN2, WIPI2, PNPO, LAMP1, BDNF, ARVCF, COQ9, IVNS1ABP, SCYL3, DHDDS, MARCHF8, PLEKHB2, ZNF48, CNBP, KATNBL1, RPP25, MAPK11, FAM222A, MEGF8, FOXK2, METTL5, G2E3,
TMED2, CMTM4, AHCYL2, CENPV, ITGB3, DMAC2L, KIF26A, TSNARE1, DUSP3, ZNF268, EVA1C, PLEKHA8, FUBP3, TMEM87B, YBX3, DUSP1, LRRC45, PARN, CNNM3, CHEK2, ERCC6L, COX6B1, HEMK2, BTC, BCL9L,
PLAAT4, PWWP2A, PICALM, PGAM1, SNED1, PPM1B, FAR1, RABGAP1L, SUPT6H, TSC22D2, FOXI3, ELOC, DNMT3B, ALCAM, SRRM2, DAPK2, TMUB1, SPTBN5, FHIP2A, AJAP1, MTNR1A, ENTPD2, GJD2, ZNF514, TRMT112,
VPS26C, TARS1, CFAP298-TCP10L, SHISA3, KNOP1, FZD3, SPG11, GRHL3, LDLRAD4, SLC20A1, ENTPD7, BTG2, MGRN1, FADD, CCDC90B, PDE6D, BCORL1, TRGV8, PTPN7, LRRC3C, PTPRE, NABP1, SUFU, UBR3, PIGV,
DAGLB, ARL6IP5, RFESD, EIF3K, CARD8, TFAP2A, MRS2, TMEM201, BICDL1, SRRM5, SPATA1, NAA15, SPAG1, CERS5, SMYD5, C1orf56, SMIM22, MCEE, PARP2, TRAJ10, RXFP3, QTMAN, GET4, CDC42, SVOP,
PCF11, NAGA, SRP68, CCT8, EXOC4, BUB3, CXCL2, NPDC1, ZNRD2, PRRX2, MTSS2, CD276, HNRNPLL, UCKL1, FHDC1, RSBN1L, SFXN3, VLDLR, AFG2A, SLC27A4, DCDC2, KBTBD6, IQCC, SBF2, GAS7,
PRKRA, KAT14, LDHD, TRIM24, MAP3K8, ST3GAL4, PDK2, GRHPR, C21orf58, TGOLN2, TSR1, TKT, NEUROG3, MRPL30, WBP4, LRRC59, SH3PXD2A, ANKRD39, ADRA1D, RNMT, FAM120A2P, DNAJA1, COMT, TENT4B, TMEM134,
NFATC1, RAN, ANKS1A, KMT5B, RAB11FIP1, MRM3, OTUD4, TTI2, BLVRA, MITD1, SAR1A, SKAP1, PLAGL2, RNF39, ZRSR2, CYP1A1, PSMD12, NADK, CNTD1, RNF212, COL23A1, EIF2B5, OGFOD3, TRABD, ZNFX1,
XPA, ELAC1, LRWD1, ANKRD50, PPY, INPP4A, KCNJ5, TRIOBP, ARHGEF16, NDUFAB1, NGLY1, SNX5, ZNF770, ASF1A, GARIN2, PRDM1, MX2, TBC1D24, PARD6A, NUFIP2, PDGFRA, GATAD2B, IL1RAP, RXYLT1, SLC44A1,
TMEM115, BICD2, RNF187, UBE2Q2, HCN2, TIPIN, BCL10, GLCCI1, HES1, CANT1, NIPAL3, TSHZ3, HRH2, ZFP30, CKS2, CKLF-CMTM1, BLOC1S5, NHLRC1, TMEM214, ABHD17B, CNTROB, ZNF622, GPR3, SRSF6, BLMH,
MMP24OS, PSMB5, TDO2, ATR, RPA1, CALM3, SLC46A3, CARNMT1, PERP, MROH8, PFDN4, DCTD, PTPN6, MASTL, PDE5A, CYREN, AP4M1, ATP2A2, MTMR2, CCDC174, HPS3, RAB31, HMOX2, KIF20B, TRIAP1,
LRRC28, TICAM1, LRRC23, SLC27A2, NCOA1, COXFA4, NANP, RPRD1A, ATRNL1, CRYBG1, IER3IP1, BMF, NKD1, DCAF1, GADD45A, MED27, ATF5, PITX3, HIGD1A, NKX2-3, FARP1, CBFA2T2, ZNF573, SEMA5A, USP35,
DDX39B, CD72, TIRAP, LIN7C, RCC2, TAGLN, CPT1C, COX20, CDC37L1, DNAH9, RNASEH1, IL6R, CEP131, C22orf23, IFT20, ADAT1, BRCA1, SUSD1, SPRYD4, ZNF586, DUS3L, KLHDC1, DCAF4, MBD4, CHCHD3,
KCNH8, AP1G1, EEPD1, AGBL3, DUSP4, LRSAM1, DEGS2, GPAA1, SYNGR1, MLLT6, JUND, SLC66A3, SLC5A3, IRAK4, GDF9, GPR39, KXD1, F2RL1, TRAPPC2, CTCF, ZC3H6, ARL8B, PTGR3, ERCC8, BEND3,
HNF4G, WWC1, CDCA7L, NAA25, MYOD1, GAMT, SEC24B, VAPA, ADRA2B, SLC10A7, SAE1, TNFAIP3, PAK1IP1, RPS14, SS18L1, SDC1, TTLL9, PTGER4, ITPR1, ZNF554, CFAP184, MRPL21, CD55, CSKMT, TBC1D22A,
CSMD2, BTF3L4, SLC22A23, SETD5, ZNF711, FBXO42, PAXIP1, SLC34A1, AUNIP, RBM39, TAOK1, GDPD5, KHDC4, TIMM22, STOM, CCDC78, HACD2, KHK, CDO1, MAVS, HSP90AA1, FBXL17, TNNC1, SETX, EEF1AKMT4-ECE2,
RPS11, HECTD1, SLBP, INSYN2A, TMEM230, VPS35L, PIM3, RAB15, SAPCD2, NTAQ1, RNF2, UBA3, TBC1D7, MMP19, STMP1, SCOC, CCDC42, ZNF217, SCAMP3, ENTPD4, EEF2K, INO80, RAB40C, KATNB1, PTPN12,
ZFHX3, TCF7L1, PPIH, ZDHHC24, TMEM132E, PNISR, CKAP5, PPM1F, MARCHF3, FLCN, RPSA, PURB, C7orf25, NAT9, FASN, SNAPC2, ZBED3, FNDC4, TRAPPC11, GOLGA4, ZNF543, VARS1, ABRACL, KCTD11, RBM20,
ACO2, FANCG, DAP, HIGD2B, ZNF587B, IL17C, RYBP, ANKRD63, DVL1, ZFP36L2, TTC9C, FBXL5, HARBI1, VARS2, DMXL2, SURF4, RIBC1, ZC3H3, MOSPD2, FLRT2, OGFOD1, LEFTY1, NSUN6, ZNF250, SLC25A40,
UEVLD, ELAVL1, PHGDH, SDF2L1, CTC1, PPCDC, TTC33, P3H4, BORCS8, ZNF638, RUBCN, CPNE2, JMJD6, YPEL1, NBL1, SEMA6A, SLC46A1, KMT2B, LIPT2, BAIAP2L1, TINAG, SLC22A4, TRAF1, MINAR1, MEPCE,
TBPL1, PPP6R2, PHF21B, USP34, MCAT, PGBD5, ZNF764, TRPM7, MERTK, BRK1, BTBD19, DEDD2, ORMDL3, IRGQ, TUBA4A, TNRC18, IL21R, VDAC2, RPS9, PHF1, SLC26A1, FGFR3, CCNL2, MED13L, GPR176,
TSPAN7, EFNA1, HS6ST1, ZNF781, RPL28, SLC9A8, NEGR1, POLG, UBA2, NDUFAF7, VENTX, TRIM71, TRIM37, RNASE11, CTPS1, ALDH3A2, EME1, MEF2B, SGPP1, SNX10, OTULINL, NUP50, UIMC1, INAFM2, PTER,
HES7, COL12A1, ABCF3, IL1A, TATDN3, FKBP4, NME1, ACVR2A, THEM6, FSBP, ASIC1, USP53, ATP9B, POU3F3, SLC43A1, HRAS, RPUSD2, GALT, CFAP52, GLDC, FAM111B, BAG4, MINK1, LIG3, CAMK2D,
SOX12, INSM2, LRFN2, TRIM47, MEGF9, RPS19BP1, ELAVL3, ZNF141, DERL3, PFKFB3, DNAJC27, COPB2, NDRG1, DECR1, PRKACB, SESN1, VMA22, TTLL4, ART5, HCFC1, RANBP9, EDC4, PSRC1, DDX6, PRR11,
NMRK2, GPR160, LUC7L3, FGFR1OP2, MAP2K7, AMHR2, POLR3E, FAM161A, DHRSX, MTUS1, OTOP2, SLC20A2, ADAMTS19, H2BC5, JPH3, CARMIL3, SLC25A48, TPD52L2, EHD1, N4BP3, ATP11B, TUFT1, ELOVL2, C1orf21, TMEM164,
LRRC56, COMMD6, TAF11, CNGA1, TBXT, U2SURP, SUN1, CATSPER4, FRAS1, RFC1, RNF166, PIEZO1, TMCO1, SNRPA, CDK12, GXYLT1, SPN, MSH2, ETV6, STARD4, ZNF280D, ANAPC5, KIAA1614, RFC3, FOS,
ADSS1, C19orf44, MRPL52, SMKR1, USPL1, FAM53A, DPY19L4, ZNF274, SAMM50, IRX2, IRF3, PIGW, ANXA1, AP4B1, TRAK2, TEX22, IQANK1, TTC13, PTTG1IP, RFX7, SEH1L, ZNF740, NLRC5, ING3, ATP2C1,
LBR, PIGG, RSBN1, CCDC83, RBM15B, TIMM17A, BTBD7, ZNF195, RHBDL1, GBA1, KDSR, PRMT9, TRERF1, C1orf159, ARPC5, CACUL1, PRIM1, NAP1L4, PXT1, SMARCAD1, FBXO7, ADAMTS20, TOP3B, ATP5MG, MED14,
IPO13, GNB1, ZNF426, FAM89B, ARL2-SNX15, DSG2, SAMD9L, RFXANK, TTC22, CDH2, MBTPS1, MRPL51, GNG3, LOC100505841, RALB, DHRS13, TMEM52, TUBB2B, PA2G4, TOMM22, MRTFB, H2AC20, FZD7, ZNF721, IQCN,
KRT13, DNAJB11, HLA-C, ZNF106, ACSL3, RTL8C, PRKAB1, GTF2H5, SSTR5, HMOX1, TYMS, RRP9, NRN1, CPSF1, NLRP1, ELP2, ZFAT, ESR2, ING1, NSD2, NCR2, ABCC5, TUBGCP5, RECQL4, DEAF1,
KDM1A, PPP5D1P, TRPM3, SSBP1, SERTAD1, HNRNPDL, CCDC177, SRSF1, YPEL5, VANGL2, CDK5, R3HDM2, LRATD2, ELOVL7, REEP4, CCRL2, SLC16A6, DOCK5, CFAP53, HMGN3, ENDOV, ACY3, SMARCA1, ISM1, HSPE1-MOB4,
RERE, BFSP1, BMP8A, SP2, ZNF568, INSIG1, COQ10A, CNNM4, RALGDS, SYNRG, ZNF45, C6orf132, TRAPPC1, VPS72, TRAF7, IGSF9, HNRNPA2B1, IST1, GSPT1, GPR37, RPS10-NUDT3, MAN1A2, KCNJ4, RPL10A, FGF11,
CADPS, HAUS2, XPOT, GLIS1, METTL26, SNX8, PIK3R1, PHB1, CEP57, H1-4, ABCC1, SFN, DDX54, HMGB2, GAPDH, GPRC5B, SLC6A9, ESCO1, MNT, PLXND1, TUBG2, PGAM5, UBALD1, ZNF81, TYW2,
AKR7A2, GADD45G, C10orf143, CHAMP1, RAB35, SMIM20, COL16A1, XYLB, TRBJ2-6, TMEM179B, TRBJ2-5, TRIB1, VPS8, USP9X, SFXN2, PTBP1, ARHGAP21, TMEM107, MIP, BIRC5, PDGFC, ARL14EPL, RAB5A, TBL2, WNT2B,
TRIP4, IP6K2, NPC1, DUSP23, DENND2D, DLG4, WASL, PSMC1, UGGT2, SERTAD3, KIF15, GNG4, SLC2A4RG, THAP9, SPDL1, KBTBD11, PREP, MYBPC1, CC2D1A, WDR62, SPMAP2L, FAXC, YWHAH, OAT, PSME1,
IDH3A, TKFC, TMEM127, LENG8, GPBP1L1, PGK1, HM13, PHF5A, SOCS5, SPEN, RFX6, DDX55, TENT5A, ALKBH2, WDR77, MAP3K14, SPAG9, MACC1, NUP43, MYO18A, PAWR, MICU1, CACNA2D3, GGA1, WIPF2,
BRAP, CACTIN, OXLD1, ZFAND4, ADSS2, EDEM1, STYX, ZSCAN31, CHST15, CORO1B, JARID2, SPAST, GUK1, TMEM248, H6PD, SV2B, TMEM200B, GEMIN6, CCDC85B, NPPB, EXO5, PPP1R1B, GTPBP4, SH3RF1, NOLC1,
EXOSC6, PTGR2, FOXO3, ITIH5, XBP1, OLIG2, NDUFAF5, ST3GAL6, SLC38A2, GUF1, BCDIN3D, XPO6, DTWD1, ESYT1, EXOSC4, BCL9, TENM4, EPHA6, PCNP, CSTB, TRAJ11, UTP15, PTPRU, SUMO2, SWAP70,
TMEM200A, DHRS12, DCP1A, NPHP1, HABP4, SLC30A1, ATG12, RPS15, RPL26, SETD4, CNOT12, BSX, DCUN1D2, RPS2, CLN6, AUP1, BCKDHB, TLR5, JMJD4, APBB3, NDUFAF6, DSP, RPS6KC1, TSLIG2, ZNF490,
SCAMP5, ZNF610, NUP58, SEC61A2, SARAF, ZNF135, AMER1, FBXO15, SLC5A11, MAP4K1, NR2F6, MRPS26, PI4K2A, HUS1, TBC1D16, RABL6, DCLRE1B, ELOVL5, CCDC40, UBE2F, SEPTIN11, GNAT2, MR1, CYB561D2, PIGN,
ERRFI1, SOWAHC, NXNL2, SLC12A2, TYSND1, ARL5B, CAPN2, POLR2A, CDC14B, FTSJ1, ZBTB1, HSD17B6, CD22, EVC, RRM1, RNH1, KLHL5, MBOAT2, SELENOO, ZNF558, CASKIN2, WDR27, TUBG1, SYT3, TNF,
ECI2, RUVBL2, ROR1, SRSF3, PTBP3, LAMA5, ATXN7L3, DIP2C, PSMA4, CCP110, SNX14, OR9A4, CFAP73, MICOS10-NBL1, APBB1, BAZ1B, P4HA1, NEURL2, CSGALNACT2, ZFYVE9, TMEM18, TSPAN5, SNX33, ANKRD26, TXLNA,
TFB1M, DOLK, NRL, ITGAV, RIOX2, HEYL, NFATC2, EIF3J, CACNA1G, COG1, ACHE, LMNB1, CA8, SMIM19, DGLUCY, PLEKHF2, HDAC4, ARID1A, CAMTA1, SLC2A8, FITM2, CALU, PHRF1, NAA35, HASPIN,
SETD1A, TOP2B, CREB3, SIPA1L3, WDR81, RTL10, DTD1, TTC27, CNPPD1, RPN1, ZSCAN21, TTC6, DNAH10, SLC2A10, USF2, SYNJ2, KIAA1143, ALDH1L1, RRAGA, C1QL2, AGO2, ZFP69, TUBB3, ARHGEF17, NUMBL,
SACK1E, LHX3, NUP205, MICU3, BCL11B, ZBED8L, ZCWPW1, TRAPPC2B, MAGI3, P4HB, NBR1, LIPT1, FBN1, TAF1C, UPF3A, MBD3, ICE2, AQR, PUSL1, COX15, RAVER1, TRIM63, RPL27, WBP1L, ZBTB40,
LOC112694756, PTPRD, NUDT11, FAM174C, ELP6, DNAAF9, ATRN, PAN2, DENND4A, CRKL, QTGAL, PIBF1, NIF3L1, C5orf67, FADS2, GALNT11, PPIA, SNTG2, FAT1, MMP23B, FOXQ1, GP6, GPI, ULK3, LNPEP,
ZDHHC7, IQSEC1, ZFP37, EHBP1, SOX5, SART3, MTMR14, NCR3LG1, MYORG, BAG2, EFNA4, HMGA2, SCLY, PHPT1, GARIN5A, PLS1, RHEB, AGTPBP1, PACSIN3, GRIK3, RFX4, CYSRT1, ATAD2, CHD9, CCDC106,
CENPBD1P, COA3, AKAP7, INF2, H2AC11, AHCYL1, MAP7, OGT, RTN2, GNA12, SCRT1, HNRNPC, PFN4, AMOT, PABPN1, DMRTA1, POMT2, TAF1, SLC25A33, MRPL20, DRC5, NKX6-2, STARD7, GOT2, MYRF,
RCAN3, WDR18, COPE, SKP2, QKI, PDZD9, ZC3H15, RPS6, SLC66A2, SFXN4, FBXO48, PKD2, HCN4, ME1, C1orf94, BSG, RPL26L1, BBS10, RAPGEF1, C14orf132, ZNF799, PHLDA2, INSM1, MTF1, FAM151B,
ANKRD27, PNPLA3, CAND1, RBM17, NUP188, POLR2B, POU3F2, MAPK13, MISFA, PDXP, DCBLD2, DPYSL4, FBL, PPP6R1, MAP3K1, SMARCA4, CACFD1, SNAP29, NGF, SERPINB9, FRAT2, PPIB, CSE1L, DDHD1, ARF3,
DPCD, RFC2, IL17RD, GPN3, ZDHHC4, SLCO2B1, GTF3C2, HS3ST5, C1QL4, RIT1, YIPF3, EFNA5, HAPSTR1, GIMAP8, ODAD1, KDM3B, CALCR, HSP90AB1, EFHC1, TMEM35B, FOSL2, IKZF3, NT5C3A, PIP4P1, GNPDA2,
ATP8B1, PTK6, DGCR6L, BFAR, MRPS6, TSPAN4, IMPACT, MMGT1, RAD21L1, SLC43A2, KLRG2, BEND6, DDIT3, MAP2, M6PR, CHMP2A, BCCIP, RAB1B, ARHGDIA, MROH1, WDR74, CACYBP, CDNF, VGLL3, ATP5PD,
HOXA4, LPAR3, STYXL1, LYPLAL1, KIF26B, TRBJ2-4, GPR52, TSPAN15, NFIL3, CUEDC2, CDV3, COL4A4, ZNF589, TIGD6, TMED7, OSTF1, DYNC1LI1, ELL2, PDHA1, ZNF8, PPAT, DCAF5, HSD3B7, RAI14, COTL1,
PRR3, SMDT1, ARHGAP45, ZNF316, CTU1, ASAP1, WDR20, SLC17A7, TP73, AOPEP, GNA13, ZNF318, SCML1, CCDC88A, RNF220, ZNF671, GRK2, NPAT, KCNC3, SPP1, GMPPA, CNOT8, MCRIP2, GCN1, SLC66A1,
MARCHF10, CD68, CHPF2, UNC80, ZNF791, SRCAP, FBXW8, SHLD1, NTRK3, PRPF18, MAF1, NFE2L2, MTIF2, RIOK1, NR2C2, RPS24, XPO1, HIP1, PDGFA, DDX49, MCF2L2, HMBOX1, FBXO46, ZDHHC14, UBE4A,
TINF2, CEACAM8, NTF3, WDR91, ARFGEF2, HNRNPM, SNX32, CNR1, VPS36, MEIOC, PKD1, RELL1, TAX1BP3, ONECUT1, MEF2D, TIGIT, FAM124A, ORC6, USP24, PDLIM7, NUP153, EXOC7, MMS22L, NAB2, POLI,
MIMS1, KCNH4, THNSL1, TFDP1, GIN1, CBX6, TRPT1, HLCS, TRBJ2-3, BHLHE23, SLC25A22, IL4I1, RYK, MELK, TTLL13, ZFYVE16, SBNO1, GSE1, CHSY3, CTH, POFUT1, CYP4V2, C1orf174, MRPL54, SYPL1,
SUV39H2, RTN4RL2, COQ4, SELENOK, TSEN15, FLYWCH2, C2CD5, ZNF292, ALYREF, MORC3, TSLIG3A, RUNX1T1, NOSIP, HMX1, B3GALT4, RNF38, MLXIP, CREG1, CES3, GPR137, LUZP2, STATH, HAND1, UMAD1, PIGP,
CAP1, POU2F1, INO80B, C1orf232, PLPPR5, DNAJC5, SERINC3, COXFA4L3, SCNN1G, B4GAT1, FAM162A, PRR36, NTRK1, NFE2L1, UCHL3, IL20, BTF3, APC2, UBE2F-SCLY, LDLR, LCA5L, TXN, ZC2HC1C, ZNF438, BIRC6,
CMC1, ZBTB35, NPW, TNFSF12, TLE1, C19orf38, NSUN7, IKBIP, CCSER1, MTRES1, GLI2, HNRNPUL2, GABRB1, CPTP, WAPL, POLR2D, TPGS1, CSF1, DDR1, PTGES3, PAQR4, NPPC, UBALD2, EHD4, C11orf98,
TMCC3, MIEF2, HOMEZ, IRX4, HTR1E, ATN1, SYT2, SIAH2, DAO, MRTFA, NOTCH3, STRIP1, PIM1, MAN1C1, POLD3, TNRC6C, CRYL1, SRSF9, MAN1A1, LIMD1, CERS2, KIF17, NIPSNAP3A, THAP4, FKBP2,
ZNRF2, ZNF181, RTKN2, GMEB1, TLE6, NOL9, PSMD5, MMP9, ZFP1, PRH1, COLGALT1, INSIG2, C5orf47, DNM1, ESRRA, BPNT2, FAM228B, PSTK, TUBB6, UTP18, FAM78A, ZBED1, IFT88, CAMSAP1, GLIPR1L1,
ZNF321P, YDJC, RWDD4, NUDT3, CRYBA2, MTOR, MEPE, MAU2, CFAP210, MYL12A, ACY1, CAPN5, PSME4, DNTTIP1, RAB42, MED4, FBXL16, RBM4B, SLC39A3, ZC3H12D, CFAP68, PSMC5, ZNF839, NDUFB9, RMND5B,
MLH1, SPRED1, SLC35E1, ZSCAN22, EFHD2, UNC13B, C11orf91, SERTAD2, IFT54, SETD2, UBE2E2, RNPEP, SCN5A, SLC12A7, CBX4, ARPC1A, RTKN, PCBD2, GRHL2, RPS12, ATP6AP1, ACTB, SLC33A1, SRPX2, TPST1,
AHNAK, GRIN2B, FXYD5, ZFPL1, ARRB2, AP5S1, TMC7, CAMSAP2, AKAP10, TRIB3, PPM1H, ASH2L, CCDC25, PPIP5K2, SLC45A3, RHOH, ERO1A, CAPG, MARCHF7, FAM47E, LRRC24, ARMH4, ANKIB1, ELOVL4, SH3GLB1,
DRG2, SLC6A6, FLOT1, RRP12, FH, NDUFAF1, EFNA3, TMUB2, NSUN2, CDKN2D, SUSD3, COPS7B, STK32C, PCLAF, PRELID2, APOO, NT5M, GEMIN8, TCEA1, SBK1, LETM1, C12orf43, RIF1, NEMP2, UBE3D,
ZNF786, RBM15, BMS1, USP54, E2F6, RRP8, FZR1, APRT, CSNK1G3, TRIM52, TLCD4, SMC5, PFKFB2, LGMN, SMIM8, PTPN23, MMP13, ACTL6A, ELF1, NME3, ATP6V1E2, SGSM3, SH2B1, IGF2BP1, RBFOX2,
MN1, PCBP3, ITPKC, TESC, MPC1, SH3GL1, PADI2, SMIM14, PANX2, MPV17L, UBE2K, TMEM234, GPR68, OTUD6B, PPP1R13B, C8orf76, WDR37, PPP1R12C, FGF5, FANCI, TRIM3, ACP2, CD99, FOXA2, MSMO1,
ATXN1L, B3GNT9, ACTR1A, MICOS10, MTARC1, MEST, SREBF2, MBD3L1, NSL1, WDR33, DTWD2, NF2, TRIM45, NIPBL, RPL8, NRIP3, EXT1, FAM193A, HMGN2, SGK3, CZIB, DIRAS1, TESK2, MAPKAPK5, SIVA1,
RHOU, SCN9A, GHRL, CDKL2, KRR1, NAAA, ZNF529, FCHSD2, SEMA4F, AP5Z1, ABCB10, CCDC102B, RAB39A, MAPK1IP1L, DLX3, ANKRD9, NUDT13, AP1S2, CHSY1, MED21, TOB2, PACS2, RAB3D, EXOSC10, EIF1AY,
LDLRAD3, TBX21, PLCD3, ZNF174, RAB11FIP3, TM2D2, SMIM15, DAGLA, DAD1, OR56A3, DLL1, AMT, EGR3, CLIC2, NDUFB10, SIRT7, SH2B3, ADAM23, TMEM126A, MAPK8IP3, ATRIP, FHIP1A, ZNF503, IRX2-DT, RNF170,
FBRS, PSMA5, EEF1AKMT1, KSR2, TSC22D1, ATP5MK, FUT2, PCBP4, SAP30, RGS10, PEAR1, MRPL34, ZNF423, SMCHD1, TSPOAP1, BMPR1A, AVL9, KLF3, ZNF813, COMMD1, STXBP3, LSR, ARL4A, STT3B, CCT4,
SMIM7, GSX1, PARP1, LSM7, LGR5, SV2C, ATP5ME, SNRNP70, SNTA1, SLC39A14, CLIP1, CNOT9, CATSPERZ, ATRAID, MMD, NEFH, TRBJ2-2P, SAP130, CCDC171, VPS29, TSGA10, PISD, EP400, ANXA5, LRIG1,
CHML, ZMYM4, OVCA2, ZNF860, C19orf47, CDK19, MEIS2, NUDT17, AP2S1, ESF1, C3orf38, EIF1AD, NOP14, AGO4, RAB6A, SLC30A4, PIGM, UCN, ZNF513, TOLLIP, ARRB1, COP1, EXTL2, UBE2I, RSAD1,
FBXL8, DNAJB1, ZMYND8, SPECC1, H4C1, AP1S3, ERGIC2, MLNR, ZNF783, DZANK1, CHRAC1, ADAM9, NUDCD3, KRTAP2-3, TAMM41, ACTR2, FAM227B, CREBBP, PTPN9, WNT10A, UBE2L6, FLT1, ARPC2, CISD3, MPST,
TBX1, MBIP, PRKG2, TAS1R1, NALF1, GPC1, DTYMK, CEP55, SLAIN2, BORA, CNOT6L, MISO1, NFKBIA, RPL17, PTGIS, PATL1, TYK2, CRYBG2, CHURC1-FNTB, SLC75A1, AMD1, UBE2L5, SP8, MTF2, LIMD2,
EVI5, DDX59, ADAMTS1, WBP1, PHYHIPL, PLEKHA1, SIGMAR1, RD3L, WNT1, GJC1, HSPB3, HNRNPR, ZNF821, BNIP3, GINS4, COL5A1, VPS9D1, NECTIN1, SEC24A, BACE1, SPPL2B, ZNF830, DPF2, FLT3, PIMREG,
PRDX5, ZNF772, SLC24A1, DMTF1, FHIP1B, VSTM4, GRM2, FAM117B, ZNF639, GAK, NXPH1, FSD1L, CHD1L, NCAPG, PRKDC, KAT6A, TOR3A, CNTRL, SIRT5, LRP2BP, SPATA2, TUSC2, ENDOD1, CENPL, VPS37C,
MACROD2, CBX7, NEMP1, SHKBP1, MARK3, CHIC2, COL13A1, MAIP1, LBH, GMEB2, TLCD3A, HES3, GADD45B, CCN3, CCDC107, ZNF697, OLFML2A, SLC4A11, CACNB2, TPT1, FNDC10, DCAF17, LRRC42, DDX24, FOXF1,
CCDC77, HTATIP2, ZNF425, DDIT4, MYO1D, ZNF600, RCOR2, SAMD5, MTERF4, RPP40, SLC35D3, HDGF, TNFRSF8, ZFP91, NOC2L, NUS1, RGMB, CKS1B, CPNE7, MTRNR2L1, WDR38, NCAM1, MICU2, DYNLT1, TPR,
TEAD4, GPX2, KCNB2, CCDC33, CEP170B, MUC1, ENGASE, H2AC4, SP3, MAPT, TM2D3, PLD3, CLDN1, EIF3B, BIRC7, PIERCE2, P2RY8, GAS6, DNER, ARIH2, P2RX2, PAFAH1B1, CRAT, PRKCZ, TCERG1L,
LMNA, RNF208, ZMYND19, HMGA1, CDKN2C, SAAL1, KCTD19, SPAG16, TWF2, ST3GAL2, RBM14, AKR1C3, SCYGR1, AACS, ACAD10, LCLAT1, CBARP, MGAT5, SMIM29, PKP2, FZD8, IL5RA, ENC1, PIGO, UBTD2,
FANCA, AKR1B1, HSF4, WWC2, HDGFL3, GPCPD1, BLOC1S5-TXNDC5, SLC49A4, PANK3, ILDR2, RGS19, LMBR1, KCTD3, ERICH6B, NYAP1, ZNF337, LRRC7, C5orf15, SLC25A36, AP3M2, RNF168, ZBTB5, CAMLG, TRANK1, BBS4,
DDX11, RBMXL1, ASB6, ATP6V0A1, INPP4B, DENND6A, HNRNPD, PARP3, ASXL3, VPS13C, SEPTIN10, TRAJ9, GPATCH8, CLDN3, SOBP, SLC39A6, FRMD8, MON1B, RAB40B, RBM18, TMEM250, CFAP107, PNRC2, UNK, HS3ST2,
B3GAT3, FTCDNL1, ASL, L3HYPDH, RICTOR, CBLN1, HPDL, ANXA11, GABARAPL1, DGKQ, GTF3C4, NTMT1, KDM2A, RPF1, PATJ, WDHD1, CDC42SE1, CLEC19A, LHX1, IQCF1, NAPEPLD, B3GALNT1, METTL1, UROS, MAP2K5,
DENND11, KDM5B, CUTA, INTS3, WNT7B, SLC7A2, TMEM168, DGUOK, SLC12A8, AP4E1, PAQR9, MLEC, CALR3, ZSWIM8, APTX, KPNA3, MMP25, FAS, SORCS2, SECISBP2L, CD320, CUL9, TBC1D4, SRGAP1, CDH22,
HESX1, MACO1, SERINC1, TMEM178B, MSMP, GNB1L, PCDHB5, ST7, LMBRD2, UBXN1, MRGBP, CLCN3, CIB2, ZNF551, FZD10, ZC4H2, HDAC5, ADRM1, ETV7, SYTL1, SND1, PPIL3, CYP4F3, AKT3, ATAD5,
RTN3, ZDHHC3, PSMC2, PDF, NPR1, NDUFAF4, ZIC3, NAA80, CXCL14, PRSS35, RSPH14, CHST2, SPATA18, C18orf54, ENAM, CYB561, SEPTIN2, ZNF34, ODC1, NACA2, OVOL1, ENOX1, SZRD1, TM4SF19, KLHL22
